Gene list: Citicoline
Species: Homo sapiens
Database: Harmonizome dataset HMDB Metabolites of Enzymes
Link: http://www.hmdb.ca/metabolites/HMDB01413
Set type: metabolite
Association: protein-metabolite associations by manual literature curation
Measurement: association by literature curation

Genes (7):
- ADPRM (ADP-ribose/CDP-alcohol diphosphatase, manganese dependent)
- SGMS1 (sphingomyelin synthase 1)
- PCYT1B (phosphate cytidylyltransferase 1B, choline)
- CHPT1 (choline phosphotransferase 1)
- CEPT1 (choline/ethanolamine phosphotransferase 1)
- SGMS2 (sphingomyelin synthase 2)
- PCYT1A (phosphate cytidylyltransferase 1A, choline)
